Curated Gene Ontology annotations of one organism
Evidence codes: IPI physical interaction; ISS sequence or structural similarity

protein binding (molecular function, GO:0005515)
- P/V (Non-structural protein V): enables, IPI with UniProtKB:O15111 PMID:18922877; enables, IPI with UniProtKB:Q60680 PMID:18922877; enables, IPI with UniProtKB:Q92985 PMID:18922877

host cell cytoplasm (cellular component, GO:0030430)
- N (Nucleoprotein): located in, ISS

host cell nucleus (cellular component, GO:0042025)
- N: located in, ISS

Organism: Measles virus strain Schwarz
